Organism: Homo sapiens
Source: DisGeNET, all sources
Class: Disease or Syndrome

Score below 0.1, mostly text-mined (7):
TMCO1, LPL, MRC1, PMS2, VPS45, FBXL4, SOX18

Disease: THYROID HORMONE PLASMA MEMBRANE TRANSPORT DEFECT
UMLS: C1861101
